Organism: Arabidopsis thaliana
Source: Gene Ontology annotations
Aspect: molecular function
Evidence codes: IBA biological aspect of ancestor; IEA electronic annotation

Genes annotated directly (4):
- AT1G74320: enables, IBA
- AT4G09760: enables, IBA
- CK1: enables, IBA
- emb1187: enables, IEA; IBA

GO term: ethanolamine kinase activity
Catalysis of the reaction: ATP + ethanolamine = ADP + 2 H+ + phosphoethanolamine.
Identifier: GO:0004305
Parent terms: is a kinase activity; is a phosphotransferase activity, alcohol group as acceptor
